Compounds and their targets, Probes & Drugs
Organism: Homo sapiens

METHIONINE: LUXS (biochemical pActivity 4.21)
PD195471: LUXS (substrate; covalent)
NSC243928 mesylate: LY6K (biochemical pActivity 5.33)
RL71: LY96 (biochemical pActivity 4.22)
MD2-TLR4-IN-1: LY96 (biochemical pActivity 6.16); TLR4 (biochemical pActivity 6.16)
L6H21: LY96 (inhibitor; biochemical pActivity 4.48)
PD135136: LYN (covalent; biochemical pActivity 4.71; cellular pActivity 4.71); BTK (covalent; biochemical pActivity 6.55; cellular pActivity 6.55)
PD135138: LYN (covalent; biochemical pActivity 4.98; cellular pActivity 4.98); BTK (covalent; biochemical pActivity 8.02; cellular pActivity 8.02)
PD135139: LYN (covalent; biochemical pActivity 5.13; cellular pActivity 5.13); BTK (covalent; biochemical pActivity 7.89; cellular pActivity 7.89)
PD135140: LYN (covalent; biochemical pActivity 5.22; cellular pActivity 5.22); BTK (covalent; biochemical pActivity 8.26; cellular pActivity 8.26)
PD135137: LYN (covalent; biochemical pActivity 5.43; cellular pActivity 5.43); BTK (covalent; biochemical pActivity 8.18; cellular pActivity 8.18)
PD135146: LYN (covalent; biochemical pActivity 5.51; cellular pActivity 5.51); BTK (covalent; biochemical pActivity 8.17; cellular pActivity 8.17)
PD135153: LYN (covalent; biochemical pActivity 5.63; cellular pActivity 5.63); BTK (covalent; biochemical pActivity 7.22; cellular pActivity 7.22)
PD135147: LYN (covalent; biochemical pActivity 5.67; cellular pActivity 5.67); BTK (covalent; biochemical pActivity 8.74; cellular pActivity 8.74)
PD135155: LYN (covalent; biochemical pActivity 5.78; cellular pActivity 5.78); BTK (covalent; biochemical pActivity 7.88; cellular pActivity 7.88)
PD135164: LYN (covalent; biochemical pActivity 5.7; cellular pActivity 5.7); BTK (covalent; biochemical pActivity 7.34; cellular pActivity 7.34)
PD135143: LYN (covalent; biochemical pActivity 5.7; cellular pActivity 5.7); BTK (covalent; biochemical pActivity 8.3; cellular pActivity 8.3)
PD135159: LYN (covalent; biochemical pActivity 5.85; cellular pActivity 5.85); BTK (covalent; biochemical pActivity 8.48; cellular pActivity 8.48)
PD135144: LYN (covalent; biochemical pActivity 5.89; cellular pActivity 5.89); BTK (covalent; biochemical pActivity 8.32; cellular pActivity 8.32)
PD135141: LYN (covalent; biochemical pActivity 5.8; cellular pActivity 5.8); BTK (covalent; biochemical pActivity 8.02; cellular pActivity 8.02)
PD135158: LYN (covalent; biochemical pActivity 6.15; cellular pActivity 6.14); BTK (covalent; biochemical pActivity 8.53; cellular pActivity 8.53)
PD135162: LYN (covalent; biochemical pActivity 6.21; cellular pActivity 6.21); BTK (covalent; biochemical pActivity 8.4; cellular pActivity 8.4)
PD135163: LYN (covalent; biochemical pActivity 6.27; cellular pActivity 6.27); BTK (covalent; biochemical pActivity 7.72; cellular pActivity 7.72)
PD135154: LYN (covalent; biochemical pActivity 6.42; cellular pActivity 6.42); BTK (covalent; biochemical pActivity 8.12; cellular pActivity 8.12)
PD135150: LYN (covalent; biochemical pActivity 6.46; cellular pActivity 6.46); BTK (covalent; biochemical pActivity 7.91; cellular pActivity 7.91)
PD135157: LYN (covalent; biochemical pActivity 6.49; cellular pActivity 6.49); BTK (covalent; biochemical pActivity 8.72; cellular pActivity 8.72)
PD135166: LYN (covalent; biochemical pActivity 6.53; cellular pActivity 6.53); BTK (covalent; biochemical pActivity 8.6; cellular pActivity 8.6)
PD135152: LYN (covalent; biochemical pActivity 6.78; cellular pActivity 6.78); BTK (covalent; biochemical pActivity 7.98; cellular pActivity 7.98)
PD135156: LYN (covalent; biochemical pActivity 7.35; cellular pActivity 7.35); BTK (covalent; biochemical pActivity 7.99; cellular pActivity 7.99)
PD135151: LYN (covalent; biochemical pActivity 7.96; cellular pActivity 7.96); BTK (covalent; biochemical pActivity 8.81; cellular pActivity 8.81)
PD135165: LYN (covalent; biochemical pActivity 7.96; cellular pActivity 7.96); BTK (covalent; biochemical pActivity 9.06; cellular pActivity 9.05)
TOLIMIDONE: LYN (positive allosteric modulator, activator; biochemical pActivity 7.2; drug target)
ML349: LYPLA1 (biochemical pActivity 6.49); LYPLA2 (inhibitor; biochemical pActivity 6.78; cellular pActivity 6.44)
PD215243: LYPLA1 (cellular pActivity 4.61)
PD215231: LYPLA1 (cellular pActivity 5.23)
PD215245: LYPLA1 (cellular pActivity 5.3)
PD215242: LYPLA1 (cellular pActivity 5.54)
PD215244: LYPLA1 (cellular pActivity 5.65)
PD215235: LYPLA1 (cellular pActivity 5.82)
PD215233: LYPLA1 (cellular pActivity 6.02)
